Organism: Schizosaccharomyces pombe
Source: Gene Ontology annotations
Aspect: biological process
Evidence codes: IEA electronic annotation

Genes annotated directly (1):
- hpt1 (xanthine phosphoribosyltransferase): involved in, IEA

Further genes annotated to more specific terms (5):
- ada1 (adenosine deaminase Ada1)
- ado1 (adenosine kinase)
- apt1 (adenine phosphoribosyltransferase)
- gua1 (IMP dehydrogenase Gua1)
- gua2 (GMP synthase Gua2)

GO term: purine ribonucleotide salvage
Any process which produces a purine ribonucleotide from derivatives of it, without de novo synthesis.
Identifier: GO:0106380
Parent terms: is a purine ribonucleotide biosynthetic process; is a purine nucleotide salvage
Child terms with annotated genes: GMP salvage (2); IMP salvage (2); XMP salvage (2); AMP salvage (2)
